Set: fusome (GO:0045169)
Species: Drosophila melanogaster
Database: FlyEnrichr library GO Cellular Component 2018
Set type: genes annotated to a Gene Ontology cellular component

Genes (33):
- l(1)G0320 (lethal (1) G0320)
- tmod (tropomodulin)
- Sec63 (Secretory 63)
- CtsL1 (Cathepsin L1)
- Sap-r (Saposin-related)
- Rtnl1 (Reticulon-like1)
- sgg (shaggy)
- Dhc64C (Dynein heavy chain 64C)
- nesd (nessun dorma)
- Calr (Calreticulin)
- par-1 (par-1)
- Vha16-1 (Vacuolar H[+] ATPase 16kD subunit 1)
- Sec61alpha (Sec61 alpha subunit)
- Klp61F (Kinesin-like protein at 61F)
- Surf4 (Surfeit 4)
- Tsp42Ee (Tetraspanin 42Ee)
- Fer1HCH (Ferritin 1 heavy chain homologue)
- chb (chromosome bows)
- tral (trailer hitch)
- Pdi (Protein disulfide isomerase)
- beta-Spec (beta Spectrin)
- scrib (scribble)
- Rab11 (Rab11)
- TER94 (Transitional endoplasmic reticulum 94)
- hts (hu li tai shao)
- CG12163
- CLIP-190 (Cytoplasmic linker protein 190)
- mino (minotaur)
- shrb (shrub)
- ptc (patched)
- shot (short stop)
- bam (bag of marbles)
- alpha-Spec (alpha Spectrin)
